microRNA set: DTD1
Species: Homo sapiens
Database: miEAA, miRTarBase mature

microRNAs (3):
- hsa-miR-142-3p
- hsa-miR-145-5p
- hsa-miR-16-5p
